Rhabdoviridae Infections
Mus musculus, Rat Genome Database disease ontology annotations

Virus diseases caused by RHABDOVIRIDAE. Important infections include RABIES; EPHEMERAL FEVER; and vesicular stomatitis.

Identifier: DOID:9008603
Synonyms: Rhabdoviridae Infection
Parent terms: is a Mononegavirales Infections
Child terms with annotated genes: rabies (4); Vesicular Stomatitis (3)
Evidence codes: IMP mutant phenotype

Genes annotated directly (1):
- Atm (ataxia telangiectasia mutated): ameliorates, IMP PMID:25692705

Further genes annotated to more specific terms (7):
Camk2n1, Cd274, Ehmt2, Ncam1, Nefh, Ripk3, Stat2
